# cellular response to vitamin D

Organism: Homo sapiens
Source: Gene Ontology annotations
Aspect: biological process
Evidence codes: IDA direct assay; IEA electronic annotation; IEP expression pattern; IMP mutant phenotype; ISS sequence or structural similarity

Any process that results in a change in state or activity of a cell (in terms of movement, secretion, enzyme production, gene expression, etc.) as a result of a vitamin D stimulus.

Genes annotated directly (4):
- FES (FES proto-oncogene, tyrosine kinase): involved in, IMP PMID:28389358
- MIR125B1 (microRNA 125b-1): involved in, IDA PMID:28389358
- CDON (cell adhesion associated, oncogene regulated): involved in, IEA; ISS (occurs in aorta) PMID:36609601
- SFRP1 (secreted frizzled related protein 1): involved in, IEP PMID:16149051

Genes annotated directly: involved in, IEA (9):
PENK, FGF23, BGLAP, GDAP1, PHEX, VDR, CASR, CYP27B1, CYP24A1

Further genes annotated to more specific terms (2):
PIM1 NCOA3

Identifier: GO:0071305
Synonyms: cellular response to calciferol
Parent terms: is a response to vitamin D; is a cellular response to vitamin; is a cellular response to lipid; is a cellular response to oxygen-containing compound
Child terms with annotated genes: vitamin D receptor signaling pathway (4)
